Curated Gene Ontology annotations of one organism
Evidence codes: IDA direct assay

cadmium ion binding (molecular function, GO:0046870)
- MT (Metallothionein): enables, IDA PMID:30191219

zinc ion binding (molecular function, GO:0008270)
- MT: enables, IDA PMID:30191219

Organism: Pseudomonas fluorescens Q2-87
